Organism: Gallus gallus
Source: Gene Ontology annotations
Aspect: biological process
Evidence codes: IEA electronic annotation

Genes annotated directly: involved in, IEA (7):
- LMOD1 (leiomodin 1)
- LMOD2 (leiomodin 2)
- LMOD3 (leiomodin 3)
- TMOD1 (tropomodulin 1)
- TMOD2 (tropomodulin 2)
- TMOD3 (tropomodulin 3)
- TMOD4 (tropomodulin 4)

GO term: pointed-end actin filament capping
The binding of a protein or protein complex to the pointed (or minus) end of an actin filament, thus preventing the addition, exchange or removal of further actin subunits.
Identifier: GO:0051694
Synonyms: minus-end actin filament capping activity; minus-end F-actin capping activity; pointed-end actin capping activity; pointed-end F-actin capping activity
Parent terms: is a actin filament capping
